Capaa
Caenorhabditis elegans, Alliance of Genome Resources curated wild-type expression

embryonic cell

Identifier: WBbt:0006668
Parent terms: is a embryonic cell

Genes expressed here (2):
- pal-1 (Homeobox protein pal-1): (Nematoda Life Stage, immunohistochemistry) PMID:11133155
- hlh-2 (Helix-loop-helix protein hlh-2): (Nematoda Life Stage, immunohistochemistry) PMID:9187144
